Factor: ZFHX3 (zinc finger homeobox 3)
Organism: Homo sapiens
Source: GTRD 20.06
Method: at least one ChIP-seq meta-cluster of the factor in the promoter, -1000 to +100 bp from the transcription start site

Bound genes (2086):
AARSD1, ABALON, ABCB8, ABCE1, ABHD12, ABHD2, ABT1, AC004470.1, AC004771.4, AC004854.2, AC005280.1, AC005523.1, AC007029.1, AC008443.4, AC008686.1, AC009075.1, AC009097.4, AC009120.2, AC009127.1, AC009133.2, AC009403.2, AC010163.2, AC010761.1, AC011481.1, AC011498.1,
AC012313.9, AC013394.1, AC013565.3, AC015795.1, AC015849.2, AC015911.5, AC017067.1, AC020634.2, AC022031.1, AC023509.3, AC024619.2, AC025165.5, AC025287.2, AC025437.1, AC025442.1, AC027279.1, AC027307.1, AC068205.2, AC069185.1, AC074044.1, AC084082.1, AC087388.1, AC087565.2, AC090155.1, AC090527.3,
AC090912.3, AC091271.1, AC092944.1, AC092994.1, AC093249.2, AC093484.4, AC093503.1, AC099314.1, AC099508.2, AC100830.2, AC103740.2, AC104187.1, AC104506.1, AC104662.2, AC110285.6, AC112907.3, AC114956.1, AC116667.1, AC118658.1, AC133552.5, AC134043.2, AC135048.3, AC239868.3, AC245140.2, AC254633.1,
ACAD9, ACADM, ACHE, ACO2, ACOT8, ACOX2, ACOX3, ACSL5, ACTB, ACTL6A, ACTR3C, ADAMTSL5, ADAT1, ADGRF3, ADK, ADO, ADPRHL1, AF129408.1, AFAP1, AFF4, AFG2B, AFMID, AGBL5, AGBL5-AS1, AGPAT1,
AHCTF1, AHCYL2, AIMP1, AK6, AKAP3, AKAP9, AKT1S1, AKTIP, AL008635.1, AL034349.1, AL109614.1, AL109811.4, AL117336.1, AL118558.3, AL136295.2, AL138963.4, AL138966.2, AL157400.5, AL157688.1, AL162171.1, AL356019.1, AL356441.1, AL359711.2, AL360012.1, ALAS2,
ALB, ALDH18A1, ALDOA, ALG2, ALKBH3-AS1, ALKBH8, AMACR, ANAPC10, ANAPC16, ANAPC5, ANG, ANKFY1, ANKIB1, ANKMY2, ANKRA2, ANKRD10, ANKRD11, ANKRD13A, ANKRD13C, ANKRD35, ANKRD54, ANKRD55-AS1, AP000769.2, AP001267.1, AP005137.2,
AP005329.3, AP1G1, AP2A1, AP3B1, AP3M1, AP3S1, AP3S2, AP4M1, AP5Z1, APC, APLF, ARAF, ARAP3, AREL1, ARF5, ARHGAP1, ARHGAP11B-DT, ARHGAP5, ARHGDIB, ARHGEF3, ARHGEF37, ARID1A, ARID4A, ARID5B, ARIH2,
ARL14EP, ARL15, ARL4A, ARMC1, ARMH1, ARMH3, ARMH4, ARPC2, ARRDC3, ARRDC4, ARSK, ASB8, ASCC1, ASH1L, ATAD2, ATF5, ATF6, ATF7, ATF7-NPFF, ATG101, ATG12, ATG2A, ATL2, ATM, ATOX1,
ATP10B, ATP13A4, ATP1B3, ATP2C1, ATP5F1B, ATP5IF1, ATP5MC1, ATP5MC2, ATP5MG, ATP5PO, ATP6V1D, ATP8A1, ATP9B, ATPSCKMT, AURKA, AVL9, AXDND1, B2M, B3GALNT2, BAZ1B, BBC3, BBS2, BBX, BCAS3, BCKDHA,
BCL2L1, BCL6, BKGD, BLCAP, BLOC1S6, BLZF1, BMAL1, BMAL2, BNIP1, BOK, BORA, BORCS8, BPGM, BPNT1, BRCA1, BRF2, BSDC1, BTF3, BTN3A1, BTN3A2, BUB3, BZW2, C19orf25, C19orf48P, C19orf53,
C1GALT1, C1orf174, C20orf96, C21orf91, C2CD2L, C2orf76, C5orf34, C5orf52, C9orf43, CA11, CACNB2, CACTIN, CACYBP, CALD1, CALM3, CALN1, CAMKMT, CAND1, CANX, CARS2, CASC11, CASD1, CASP8AP2, CASP9, CCDC121,
CCDC124, CCDC159, CCDC174, CCDC18, CCDC183, CCDC191, CCDC59, CCDC77, CCDC86, CCDC9, CCDC91, CCNB1, CCNB1IP1, CCNB2, CCND3, CCNG1, CCNH, CCNI, CCNJ, CCT2, CCT3, CCT5, CD164, CD63, CD96,
CDC123, CDC23, CDC25C, CDC42SE1, CDC45, CDC50A, CDCA2, CDCA5, CDCA7, CDH8, CDIPT, CDIPTOSP, CDK16, CDK5RAP3, CDKL3, CDKL5, CDKN1B, CDKN2B, CDKN2D, CDON, CENPA, CENPE, CENPK, CENPM, CENPN,
CENPP, CENPQ, CENPU, CENPW, CEP120, CEP170, CEP192P1, CEP70, CEP89, CES3, CETN3, CETN3-AS1, CFAP418, CFAP68, CFAP96, CGB2, CHCHD2, CHCHD7, CHD2, CHD9NB, CHP1, CHST4, CHTOP, CIAPIN1, CIC,
CISD3, CKLF, CKLF-CMTM1, CKS1B, CLASP1, CLDN12, CLDN4, CLIC1, CLK1, CLN3, CLN6, CLNS1A, CLPTM1, CLTC, CLU, CLYBL-AS1, CMC2, CNBD2, CNGB1, CNKSR1, CNNM2, CNOT1, CNOT10, CNOT3, CNOT6,
CNOT8, CNPY3, CNPY4, CNTD1, COA7, COMMD6, COPE, COPS2, COPS4, COPS5, COQ4, COQ8A, CORO7, COX18, COX4I1, COX6A1, COX7A2L, COX7C, COXFA4, CPEB4, CPLX2, CPSF2, CRAT, CREBBP, CRIPT,
CRISPLD2, CROCCP2, CRTC2, CRYZL1, CSNK1A1, CSPP1, CSTF1, CSTF2T, CTDSPL2, CTH, CTNNA1, CTSH, CTSO, CUL2, CUX1, CWC25, CXorf58, CYB561D2, CYB5B, CYB5D1, CYLD, CYP4F26P, CYSTM1, DAD1, DBF4B,
DBI, DBP, DBT, DCAF11, DCAF17, DCAF7, DCP2, DCPH1, DCTN4, DCUN1D3, DDAH2, DDI2, DDX39B, DDX39B-AS1, DDX49, DDX56, DDX60L, DENND1B, DENND4A, DGAT2, DGAT2-DT, DGKA, DHODH, DHX29, DHX33,
DHX38, DIAPH1, DIAPH1-AS1, DIP2C, DLAT, DLG2, DMD, DMTF1, DMTF1-AS1, DMXL2, DNAAF10, DNAAF3, DNAAF4, DNAAF4-CCPG1, DNAJA3, DNAJB9, DNAJC13, DNAJC16, DNAJC19, DNAJC28, DNAL4, DNM2, DNM3-IT1, DNMT1, DOHH,
DPAGT1, DPH1, DPH3, DPP9, DRC3, DRC9, DST, DSTYK, DUSP19, DUT, DUT-AS1, DYNC1LI2, DYNLRB1, DYRK2, E2F2, ECH1, EEF1A1, EEF1A1P23, EEF1AKMT2, EEF1AKMT3, EEF1D, EEF1G, EFCAB11, EFCAB7, EFHC1,
EFNA4, EFNA4-EFNA3, EGR1, EIF1, EIF2AK3, EIF2AK3-DT, EIF2S1, EIF3B, EIF3D, EIF3E, EIF3F, EIF4A2, EIF4G2, EIF5A, ELAC2, ELOCP18, ELP2, ELP4, EMC1, EMC9, EMP1, EMP3, EMSY, EMSY-DT, ENC1,
ENO3, ENSA, ENSG00000064489, ENSG00000100101, ENSG00000111780, ENSG00000120709, ENSG00000133961, ENSG00000139323, ENSG00000144455, ENSG00000163156, ENSG00000171570, ENSG00000177738, ENSG00000181222, ENSG00000182912, ENSG00000184220, ENSG00000186301, ENSG00000186854, ENSG00000197445, ENSG00000197536, ENSG00000203414, ENSG00000204904, ENSG00000205464, ENSG00000205622, ENSG00000213058, ENSG00000213904,
ENSG00000214106, ENSG00000215049, ENSG00000218175, ENSG00000219273, ENSG00000219608, ENSG00000219807, ENSG00000221031, ENSG00000223734, ENSG00000224157, ENSG00000224323, ENSG00000224403, ENSG00000224467, ENSG00000226843, ENSG00000227038, ENSG00000227398, ENSG00000227682, ENSG00000228265, ENSG00000228274, ENSG00000228624, ENSG00000228737, ENSG00000229388, ENSG00000229436, ENSG00000229473, ENSG00000229666, ENSG00000230021,
ENSG00000230053, ENSG00000230124, ENSG00000232750, ENSG00000233870, ENSG00000234494, ENSG00000234648, ENSG00000234961, ENSG00000235782, ENSG00000235790, ENSG00000236414, ENSG00000239256, ENSG00000239443, ENSG00000244573, ENSG00000245970, ENSG00000246560, ENSG00000247844, ENSG00000248578, ENSG00000248846, ENSG00000250061, ENSG00000250938, ENSG00000253603, ENSG00000253799, ENSG00000254363, ENSG00000254732, ENSG00000255073,
ENSG00000255139, ENSG00000255292, ENSG00000257921, ENSG00000258017, ENSG00000258325, ENSG00000258404, ENSG00000258539, ENSG00000258582, ENSG00000258655, ENSG00000258704, ENSG00000259020, ENSG00000259053, ENSG00000259467, ENSG00000259498, ENSG00000259595, ENSG00000259630, ENSG00000259641, ENSG00000259971, ENSG00000259992, ENSG00000260000, ENSG00000260007, ENSG00000260170, ENSG00000260519, ENSG00000260572, ENSG00000260664,
ENSG00000260669, ENSG00000260687, ENSG00000260729, ENSG00000260778, ENSG00000260806, ENSG00000260848, ENSG00000261227, ENSG00000261723, ENSG00000261832, ENSG00000262001, ENSG00000262140, ENSG00000262400, ENSG00000263963, ENSG00000264187, ENSG00000264920, ENSG00000265401, ENSG00000267002, ENSG00000267282, ENSG00000267314, ENSG00000267340, ENSG00000267740, ENSG00000268061, ENSG00000268400, ENSG00000269590, ENSG00000269779,
ENSG00000269859, ENSG00000269968, ENSG00000270136, ENSG00000270269, ENSG00000270689, ENSG00000270868, ENSG00000271099, ENSG00000271538, ENSG00000271587, ENSG00000271853, ENSG00000271991, ENSG00000272104, ENSG00000272162, ENSG00000272250, ENSG00000272523, ENSG00000272525, ENSG00000272663, ENSG00000272869, ENSG00000272888, ENSG00000273184, ENSG00000273345, ENSG00000273654, ENSG00000274562, ENSG00000274760, ENSG00000275198,
ENSG00000275559, ENSG00000276563, ENSG00000277108, ENSG00000277502, ENSG00000277830, ENSG00000278880, ENSG00000278924, ENSG00000278928, ENSG00000279346, ENSG00000279407, ENSG00000279602, ENSG00000279824, ENSG00000279856, ENSG00000280032, ENSG00000280044, ENSG00000280092, ENSG00000280161, ENSG00000280262, ENSG00000280426, ENSG00000280554, ENSG00000280607, ENSG00000281311, ENSG00000281501, ENSG00000281855, ENSG00000282996,
ENSG00000283219, EPB41L5, ERAL1, ERCC1, ERCC6L2, ERCC6L2-AS1, ERI2, ERP29, ETFBKMT, ETV5, EVI5L, EWSAT1, EWSR1, EXD1, EXOC4, EXOSC5, EXTL2, FAAP24, FABP5P3, FAM131B-AS2, FAM222B, FAM228B, FANCM, FASTKD5, FBRS,
FBXL17, FBXL19, FBXL19-AS1, FBXO16, FBXO24, FBXO33, FBXO38, FBXO48, FBXO9, FBXW11, FCF1, FCSK, FDPS, FEM1A, FGF9, FHIT, FIBP, FIS1, FKBP3, FLCN, FRYL, FSAF1, FSTL4, FUS, FXYD3,
FXYD5, G3BP1, GABPA, GABPB2, GALM, GAR1, GAR1-DT, GARS1, GART, GCDH, GCNT3, GDF9, GDI2, GET1, GET3, GFM2, GGA1, GHDC, GHR, GINS1, GIRGL, GLCE, GLG1, GLI1, GLO1,
GLOD4, GLRX, GLRX5, GNA12, GNAI3, GNAL, GNB2, GNB4, GOLM2, GOLPH3L, GOLT1B, GON4L, GORAB-AS1, GPC5-AS1, GPN1, GPR108, GPRC5A, GPRC5C, GRAMD2B, GRHL2, GRHL2-DT, GRIPAP1, GRK6, GRPEL2, GTF2F2,
GTF2H1, GTF2H4, GTF3C1, GTF3C5, GTPBP1, GTPBP3, GTPBP8, H2AC11, H2AC13, H2AC4, H2AC8, H2AZ2, H2AZ2-DT, H2BC11, H2BC13, H2BC5, H2BC8, H3C6, HACE1, HARS1, HARS2, HASPIN, HAUS8, HAVCR2, HAX1,
HBP1, HCCAT5, HDAC2, HDAC8, HDGFL2, HDLBP, HELLS, HEMK2, HERPUD1, HEXA, HEXA-AS1, HEXIM1, HIGD2A, HILPDA, HILPDA-AS1, HINFP, HINT1, HISLA, HLA-DMA, HLA-DPA1, HMBOX1, HMBS, HMG20A, HMGB1, HMGB3P22,
HMGCR, HMGCS1, HMGN4, HMMR, HNF4A, HNMT, HNRNPA0, HNRNPA1, HNRNPA2B1, HNRNPAB, HNRNPC, HNRNPD, HNRNPH1, HNRNPUL1, HOMER1, HOXA10-AS, HOXA9, HOXB-AS3, HOXB3, HOXC-AS2, HP, HPGD, HPR, HPS5, HSP90B1,
HSPA8, HSPA9, HSPB6, HTD2, HYAL2, HYCC2, HYDIN, HYPK, IER5, IFI16, IFNAR1, IFRD1, IFT27, IFT52, IFT56, IFT74, IFT74-AS1, IFTAP, IGF2, IK, IKZF3, IL23A, IL4I1, ILF2, ILF3,
ILF3-DT, ILRUN, IMMP1L, IMP3, IMP4, INAVA, ING1, INO80, INO80B, INO80B-WBP1, INTS9, IRF2BP1, IRF2BP2, ISG20, IST1, ISY1, ISY1-RAB43, ITFG2, ITFG2-AS1, ITGAE, ITGB3BP, ITPRID2, ITPRIP, ITSN1, JAM3,
JMJD1C, KANSL3, KAT6B, KATNB1, KATNIP, KBTBD4, KCNIP2-AS1, KCTD10, KCTD16, KCTD9, KDM1A, KDSR, KHSRP, KIAA0586, KIAA0753, KIAA1191, KIF11, KIF18A, KIF2B, KIF2C, KIF3A, KIF3C, KLHL20, KLHL27, KLHL7,
KNL1, KPTN, KRABD2, KRR1, KRT15, KRT18P31, KSR2, LAMC1, LARP4, LARS1, LBHD1, LCA5L, LCMT2, LDHB, LENG1, LIAT1, LINC00434, LINC00467, LINC00910, LINC01089, LINC01513, LINC01572, LINC01592, LINC01843, LINC02003,
LINC02141, LINC02817, LMAN2, LMAN2L, LMBR1L, LNPEP, LOC100130612, LOC100288637, LOC100507250, LOC100652758, LOC101928053, LOC102723786, LOC105370532, LOC105372480, LOC105376314, LOC107984643, LOC122526780, LOC124901186, LOC124904795, LOC127814295, LOC389602, LOC390332, LOHAN2, LPCAT3, LPXN,
LRCH4, LRP10, LRP3, LRP6, LRPPRC, LRR1, LRRC1, LRRC28, LRRC41, LRRC49, LRRC57, LRRC61, LRRC66, LSG1, LSM8, LSR, LUC7L, LVRN, LXN, LY6G5B, LYRM1, LYSMD1, LYSMD3, MACC1, MAD1L1,
MAD2L1, MAF1, MAIP1, MALAT1, MAML1, MAN2A1, MAP3K14, MAP4K3, MAPDA, MAPK10, MARCHF9, MAST4, MASTL, MATN3, MATR3, MAZ, MBTD1, MCEE, MCM3, MCM4, MCM7, MCTP1, MCTS1, MDP1, MED16,
MED19, MED24, MED29, MED7, MEF2C-AS2, MEGF11, MEPCE, Metazoa_SRP, METTL1, METTL15, METTL25, METTL3, METTL5, METTL8, MFAP1, MFN1, MFSD11, MGAT1, MGAT4B, MGRN1, MGST2, MGST3, MIA2, MIA2-AS1, MICAL3,
MICOS10, MICOS10-DT, MIEF2, MINDY2, MIR1282, MIR22HG, MIR3661, MIR3912, MIR3913-1, MIR4258, MIR4276, MIR4636, MIR4638, MIR4727, MIR5087, MIR5188, MIR616, MIR626, MIR638, MIR6508, MIR6747, MIR6797, MIR7111, MKKS, MKLN1,
MLEC, MMADHC, MMP2, MMUT, MNS1, MNT, MOB4, MOCS2, MOCS2-DT, MON1B, MORN4, MOSPD3, MOV10, MPLKIP, MPP1, MPV17L2, MPZL2, MRFAP1L2, MRGPRX6P, MRM3, MRNIP, MRNIP-DT, MROH1, MROH8, MRPL11,
MRPL13, MRPL19, MRPL24, MRPL36, MRPL37, MRPL46, MRPL48, MRPL51, MRPS11, MRPS18B, MRPS21, MRPS22, MRPS27, MRPS30, MRPS30-DT, MRPS33, MRTFA, MRTO4, MSANTD4, MSH2, MSL1, MSL2, MT-ATP6, MT-ATP8, MT-CO1,
MT-CO3, MT-ND1, MT-ND3, MT-ND4, MT-ND4L, MT-ND5, MT-ND6, MT-RNR1, MT-RNR2, MT-TA, MT-TC, MT-TE, MT-TF, MT-TG, MT-TH, MT-TI, MT-TK, MT-TL1, MT-TL2, MT-TN, MT-TQ, MT-TR, MT-TS1, MT-TS2, MT-TT,
MT-TV, MT-TW, MT-TY, MTBP, MTCO3P12, MTERF3, MTF2, MTHFD2L, MTIF3, MTMR12, MTMR4, MTND5P11, MTR, MTREX, MUC19, MYC, MYCBP2, MYG1, MYL12A, MYL5, MYL6, MYNN, MYO19, MYO9A, MYO9B,
MZT1, NAA38, NACA, NADK2, NAE1, NAGPA-AS1, NASP, NAV1, NAXE, NBR1, NCAPD2, NCLN, NDC1, NDUFA11, NDUFA2, NDUFA8, NDUFA9, NDUFAF1, NDUFAF4, NDUFAF8, NDUFB1, NDUFB2, NDUFB3, NDUFS3, NDUFS4,
NDUFS6, NECAB2, NEMF, NFATC4, NFE2L1, NFIC, NFU1, NFYA, NGDN, NHLRC3, NIFK-AS1, NIPBL, NKAPD1, NLK, NME7, NOL12, NOL8, NOP16, NOP2, NOP53, NOSIP, NPC2, NPEPPS, NPM1, NPRL2,
NPTN, NR6A1, NRDC, NRG3, NSA2, NUDCD2, NUDT15, NUDT2, NUDT5, NUDT9, NUF2, NUFIP2, NUMA1, NUP107, NUP205, NUP62, NUP85, NUSAP1, NXT2, OARD1, OASL, OAZ2, OCIAD1, OCIAD1-AS1, OGA,
OGN, OIP5, OPA1, OR13C9, OR51B2, ORC1, ORC5, ORC6, ORMDL2, OSGEPL1, OSGEPL1-AS1, OTUB2, OTUD7A, OTUD7B, OXNAD1, P4HB, PABPC1, PACSIN2, PAF1, PAIP2, PAN2, PANK1, PANK1-AS1, PANK3, PAPOLA,
PARP14, PARVG, PAWR, PBK, PBX1, PCBP1-AS1, PCDH1, PCDHGA8, PCLAF, PCNX4, PCNX4-DT, PDK2, PDP2, PDPR2P, PDS5B, PDXP, PDXP-DT, PDZD2, PEAK1, PEF1, PET100, PEX1, PEX13, PEX26, PFDN1,
PFDN5, PGGT1B, PHB1, PHF12, PHF5A, PHLPP2, PHPT1, PHTF2, PICK1, PIDD1, PIF1, PIGF, PIGQP1, PIGW, PIH1D2, PIK3C2B, PIK3R3, PIP4P1, PIPOX, PKD1L3, PKN2-AS1, PLAAT3, PLAC8, PLBD1, PLCZ1,
PLEK2, PLEKHG1, PLEKHH3, PLOD3, PLS1, PLSCR1, PMEL, PMFBP1, PNISR, PNN, PNO1, PNPLA8, PNPO, POC1A, POC1B-GALNT4, POC5, POLE3, POLG, POLQ, POLR1A, POLR1G, POLR2K, POLR3A, POLR3D, POR,
PPBPP2, PPIA, PPM1L, PPP1R10, PPP1R12A, PPP1R13L, PPP1R21, PPP2CA, PPP2R1A, PPP2R2D, PPP2R5B, PPP5D1P, PPP6R3, PPRC1, PPWD1, PQBP1, PRDX1, PRDX2, PRDX5, PREPL, PRKCI, PRKDC, PRMT1, PRMT2, PROSER1,
PROSER3, PRPF3, PRPF38A, PRR13, PRR14, PRRG2, PSIP1, PSMA3-AS1, PSMA6, PSMB3, PSMD1, PSMD3, PSMD6, PSMD7, PSMD7-DT, PSMF1, PSMG1, PSMG3, PSRC1, PTBP1, PTCD3, PTCH1, PTDSS1, PTEN, PTGES2,
PTGES2-DT, PTMA, PTP4A2, PTPA, PTPN13, PTPN21, PTPN4, PTPRK, PUM3, PUS10, PWWP2A, PXN-AS1, QNG1, QRICH1, QRSL1, QTRT2, R3HDM1, R3HDML-AS1, RAB11A, RAB30, RAB30-DT, RAB3D, RAB4B, RAB5B, RABIF,
RACK1, RAD17, RAD21, RAD54B, RALY, RANGAP1, RAP2A, RARS1, RASGRF2, RBFOX2, RBM14, RBM14-RBM4, RBM27, RBM27-POU4F3, RBM33-DT, RBM42, RBM47, RBM48, RC3H2, RCAN1, RCC1, RECQL, RETREG1-AS1, RFWD3, RFXANK,
RGMB, RGMB-AS1, RGS5, RGS9, RHBDD3, RHOA, RHOF, RHOQ, RIBC2, RIGI, RIN1, RIOK2, RMND1, RMP64, RN7SKP134, RN7SL724P, RN7SL774P, RNA5S17, RNA5SP18, RNA5SP219, RNF121, RNF139-DT, RNF145, RNF167, RNF207,
RNF41, RNF43, RNF5, RNF6, RNFT1, RNFT1-DT, RNFT2, RNPS1, RNU11, RNU4-2, RNU5B-1, RNU5D-1, RNU5E-4P, RNU6-1, RNU6-1191P, RNU6-1289P, RNU6-1301P, RNU6-2, RNU6-502P, RNU6-728P, RNU6-9, RNU6ATAC, RNU7-123P, RNU7-27P, RNVU1-21,
RNVU1-22, RNY1, ROCK1, RPA3, RPF1, RPF2, RPL10, RPL13A, RPL13P12, RPL14P1, RPL18, RPL19, RPL19P9, RPL21P19, RPL22, RPL23, RPL23A, RPL27A, RPL28, RPL3, RPL30, RPL32P3, RPL34, RPL34-DT, RPL35A,
RPL37, RPL4, RPL4P4, RPL5, RPL7A, RPL7AP14, RPL7AP64, RPL7L1, RPL7L1P8, RPL8, RPLP0, RPLP1, RPLP2, RPN2, RPP14, RPRD1B, RPS12, RPS13, RPS14, RPS15A, RPS17P6, RPS18, RPS19P1, RPS21-DT, RPS23,
RPS23P8, RPS24, RPS25, RPS27, RPS27A, RPS27AP16, RPS27P5, RPS29, RPS3, RPS3P6, RPS4X, RPS4Y1, RPS5, RPS6, RPS6KB1, RPS7P1, RPS8, RPUSD4, RSL24D1, RSPH3, RSRC2, RTN4IP1, RTTN, RUFY1, RWDD1,
S100PBP, SAMD4B, SAMTOR, SAP30BP-AS1, SARNP, SART3, SATB1, SATB2, SBDSP1, SBF2, SCAF11, SCAMP1, SCAMP3, SCAND1, SCARNA13, SCARNA16, SCP2, SDCCAG8, SDHB, SDHD, SDSL, SEC14L1, SEC1P, SEC24A, SEC61B,
SELENOH, SELENOI, SELENOK, SELENOP, SEM1, SEMA3C, SENP8, SEPSECS, SEPTIN2, SEPTIN7, SEPTIN7-DT, SEPTIN8, SERINC4, SERPINB1, SERPINB8, SETD1A, SETD2, SETDB1, SF3A3, SFPQ, SFT2D3, SHARPIN, SHC1, SIAH1, SIDT1,
SIDT2, SIK3, SINHCAF, SIPA1L3, SIRAL1, SIRT4, SKIC3, SKIDA1, SLC12A8, SLC12A9, SLC20A1, SLC25A11, SLC25A12, SLC25A5, SLC25A5-AS1, SLC25A51, SLC25A53, SLC26A7, SLC27A5, SLC28A2-AS1, SLC2A8, SLC30A5, SLC33A1, SLC35B1, SLC38A1,
SLC38A11, SLC39A6, SLC3A2, SLC44A3, SLC4A11, SLC4A1AP, SLC50A1, SLC5A7, SLC71A3P, SLC9A1, SLC9C2, SLCO4C1, SLX4IP, SMAD3, SMAP2, SMARCA2, SMARCC1, SMC1B, SMC2, SMC3, SMYD5, SNAPC3, SNAPC5, SNHG10, SNHG15,
SNHG20, SNHG25, SNHG29, SNORA21, SNORA24B, SNORA31B, SNORA33, SNORA50C, SNORA62, SNORA68, SNORA70, SNORA72, SNORA9, SNORD101, SNORD104, SNORD111, SNORD118, SNORD12C, SNORD13, SNORD14A, SNORD14C, SNORD14D, SNORD14E, SNORD15B, SNORD18A,
SNORD18B, SNORD2, SNORD33, SNORD34, SNORD35A, SNORD35B, SNORD36A, SNORD36B, SNORD36C, SNORD38A, SNORD38B, SNORD42A, SNORD42B, SNORD43, SNORD4B, SNORD54, SNORD55, SNORD59A, SNORD83A, SNORD83B, SNORD84, SNORD87, SNORD95, SNORD96A, SNRPA1,
SNRPA1-DT, SNRPD1, SNRPF-DT, SNRPG, SNX15, SNX24, SNX30, SNX30-DT, SNX8, SNX9, SOX2-OT, SP2, SPAG7, SPC25, SPDL1, SPMIP1, SPRING1, SPRY1, SPRY4, SPSB1, SQSTM1, SRA1, SREBF2, SRP19, SRP54,
SRRT, SRSF2, SRSF7, SSBP1, ST3GAL5, ST6GAL1, ST7L, STAM, STAM-DT, STARD13, STARD4, STIL, STK10, STK31, STMN1, STRIP1, STX5, STX5-DT, STXBP5-AS1, SUCLG1, SUCO, SUGCT, SUN2, SUPT7L, SV2C,
SYF2, SYNCRIP, SYNGAP1, TACC1, TAF12, TAF15, TAF6, TAF8, TAF9, TALDO1, TANK, TAOK3, TARBP2, TARDBP, TARS2, TAS2R42, TAT, TBC1D17, TBC1D19, TBCA, TBCK, TCERG1, TCTA, TDP1, TDRD3,
TDRKH, TDRKH-AS1, TEDC1, TENT4A, TEPSIN, TERB1, TESK2, TEX15, TEX46, TFG, THAP10, THAP5, THRAP3, TIAM1, TICRR, TIGD6, TIMM17B, TIMM8A, TIMM8B, TIMM9, TJP3, TK1, TK2, TLE3, TMBIM6,
TMCO6, TMED1, TMEM106B, TMEM106C, TMEM109, TMEM117, TMEM135, TMEM139, TMEM14A, TMEM14B, TMEM160, TMEM161B, TMEM161B-DT, TMEM167B, TMEM167B-DT, TMEM205, TMEM218, TMEM231, TMEM259, TMEM260, TMEM267, TMEM30A-DT, TMEM53, TMEM60, TMEM68,
TMEM94, TMX2, TMX2-CTNND1, TNC, TNFAIP8, TNFSF9, TNPO1, TNPO3, TNRC6B, TOM1L2, TOMM20, TOMM22, TOMM40, TOMM40L, TOMM7, TOP2A, TOX4, TPBG, TPD52, TPI1P2, TPRA1, TPT1, TRAF3IP2, TRAPPC4, TRAPPC8,
TRIM33, TRIM41, TRIP10, TRIP4, TRIT1, TRMT112, TRMT44, TRUB2, TSACC, TSC22D2, TSEN2, TSN, TTC23, TTC32, TTC33, TTC41P, TTC8, TTI2, TUBB4BP4, TUBD1, TXN2, TXNDC17, TXNL4B, TYW1B, TYW5,
U47924.1, UACA, UBB, UBC, UBE2B, UBE2C, UBE2D3, UBE2T, UBE3B, UBFD1, UBIAD1, UBL7, UBL7-DT, UBLCP1, UBOX5, UBP1, UBXN1, UBXN4, UCP2, UFC1, UFD1, UFSP2, UGT3A2, UIMC1, UNC45A,
UNC50, UNC5B-AS1, UPF2, UPRT, UQCC6, UQCRB, UQCRB-AS1, UQCRC2, UQCRH, UROD, USF3, USP1, USP21, USP25, USP36, USP48, USP49, USP54, USPL1, UTP15, UTP18, UTP6, VARS2, VASP, VCP,
VIL1, VIM, VIM-AS1, VIPR2, VMA22, VMAC, VPS13B, VPS13B-DT, VPS18, VPS33A, VPS35, VPS41, VPS45, VPS50, VPS52, VTRNA1-1, VTRNA1-2, WASF2, WBP1, WDR31, WDR55, WDR59, WDR5B, WDR5B-DT, WDR75,
WDR83, WDR83OS, WDR89, WEE2-AS1, WHAMM, WRAP53, XAB2, XNDC1N, XPNPEP1, XPO1, XRN1, YARS1, YEATS4, YIPF1, YIPF5, YJEFN3, YJU2, YME1L1, YTHDC2, Y_RNA, Z98752.4, ZBED3, ZBED3-AS1, ZBED5, ZBED5-AS1,
ZBTB11, ZBTB22, ZBTB35, ZBTB4, ZBTB5, ZC3H4, ZC3HC1, ZCCHC7, ZCCHC8, ZCWPW1, ZFAND3, ZFAND3-DT, ZFAND6, ZFAS1, ZFHX3, ZFP91, ZFPL1, ZMYM5, ZNF143, ZNF143-AS1, ZNF165, ZNF219, ZNF239, ZNF33A, ZNF391,
ZNF398, ZNF408, ZNF440, ZNF460, ZNF561, ZNF561-AS1, ZNF609, ZNF644, ZNF668, ZNF684, ZNF687, ZNF687-AS1, ZNF689, ZNF691, ZNF691-DT, ZNF692, ZNF692-DT, ZNF695, ZNF77, ZNF774, ZNF778, ZNF783, ZNF785, ZNF786, ZNF839,
ZNFX1, ZNHIT1, ZNHIT3, ZRANB3, ZSCAN31, ZSWIM1, ZSWIM3, ZW10, ZWILCH, ZYX, ZZZ3
